Compound: Depo-medrol
Species: Homo sapiens
Database: DSigDB
Evidence: approved drug, PubChem bioassay activity

Targets (5):
- AR (androgen receptor): Ratio Potency (uM) 0.0278822 uM; Potency 0.0338 uM; Potency 0.0376 uM; Ratio Potency (uM) 2.01215 uM
- CFTR (CF transmembrane conductance regulator)
- ESR1 (estrogen receptor 1): Potency 18.8336 uM
- NFE2L2 (NFE2 like bZIP transcription factor 2): Potency 0.0517 uM
- NR3C1 (nuclear receptor subfamily 3 group C member 1): Ratio Potency (uM) 0.028973 uM
